ZFAT (zinc finger and AT-hook domain containing)
Homo sapiens, ChEA3, Enrichr query co-occurrence library

Content: the 300 genes that most often appear with the factor in gene lists submitted for enrichment analysis

Co-occurring genes (298):
NCOA3 HHAT PXDN TNS3 MRTFA IGF1R ST3GAL1 LRIG1 HOOK2 PLPPR3 CHD6 FOXP1 TRAPPC9 NAV2 PITRM1 NCOR2 TRAF3 PTP4A3 JARID2 HOOK1 EXT1 BHLHE40 ZFHX3 DLEC1 FLNB
AURKB TRPS1 CHD7 ZMIZ1 ASAP1 FOXN3 PIK3R1 TBL1XR1 NDRG1 PBX1 DNPEP TRIB1 ANK1 CELSR1 ARID1B PIGU CUX1 SMIM29 ELMO1 ATXN1 RPTOR SNX29 AUTS2 DHX8 KLF6
TRIO ETS1 MYC ROBO1 MAML3 MAD1L1 PKN1 NFIA NR3C1 PDPK1 PARD3 CADM1 POLR1G MYO10 RUNX1 CACNA1A TLE4 GSE1 PDE4D CRIM1 UTRN CADPS2 RREB1 ZHX2 PREX1
TLE3 DDR2 BCL11A KCNMA1 PRKCE EGR1 ZFP36L1 KHDRBS3 EFNA5 IQSEC1 CDK6 NEDD4L FRMD4A AFF3 PRKCSH TCF7L2 RERE PRDM1 TENM4 DPYSL2 HIVEP2 ZMYND8 CHD9 AGAP1 CNKSR3
ITM2C CAMTA1 CD83 FANCA HIVEP3 SMAD3 ARID5B IRS1 FAT1 TRPM2 ZEB2 SDK1 AKAP13 FOXO3 SPRED2 PLXNA2 DDIT4 SYNE2 SRCAP XYLT1 RORA KAT6B LPP SERPINB8 LTBP1
MGAT5 BACH2 LGALS12 ITPR1 PTK2 RPS6KA2 PTPRJ ETV6 WWOX CXXC5 CDK14 MGLL GATD3 NR2F2 PTPRK RAP1GAP2 KLF10 TIAM1 DST ZBTB20 VEGFA SETBP1 CDKN1A FOSL2 SOX5
SGK1 PPM1H KLF12 VAV3 APBB2 ABR MSI2 MTSS1 AGO2 DAPK1 CELF2 GAS7 PCDH9 PLEC HECA GNPDA1 BCL6 HDAC4 INPP4B HDAC9 SH3PXD2A CTDSP2 NECTIN1 IRS2 DNMT3A
FEM1C ARHGAP26 SULF2 FNDC3B CHEK2 DOCK1 JAZF1 PLPP3 LPAR1 BCOR PDE4B SLC8A1 NFIB RBMS3 ABLIM1 PTPRS STARD13 DUSP6 FOXK1 CITED2 JAG1 PDE4DIP PTPRD TSPAN9 ZFP36L2
CAMK2D ADGRL3 TNRC18 EGLN3 DIP2C ATF3 RAPGEF1 SASH1 ALCAM APP PFKFB3 TINAGL1 SORL1 VCAN LRCH1 DHX15 KIF26B MACF1 KLF13 TEAD1 NCALD PMEPA1 LRRC8D CREB5 ANK3
RBFOX1 IQGAP2 INPP5A VGLL4 OXR1 SEMA6A HIPK2 LARGE1 TBC1D5 PTPRN2 KCNQ5 ASPH ID2 ZFAND3 ARHGAP12 SLC22A23 DUSP10 CAMK1D TOX TLE1 ITPR2 BANP SNTB1 LPIN1 ATP1A1
MAGI2 ERC1 MAST4 PFKP SVIL ZBTB16 ARRDC3 LMO7 RUNX2 NCOA2 ATP2B4 ABTB2 NRXN3 NRIP1 SGMS1 DUSP5 GDF15 ATXN7L1 PARD3B NRG1 BCAS3 GLIS3 ADGRL2 WWC1 SATB1
MXI1 PLCB1 MLF2 SLCO3A1 GRB10 CMIP KIAA1217 TNIK ARID1A FAT3 TMPO MEF2C CDYL MECOM MBNL1 ID3 PRKCA TBC1D22A CBLB FKBP5 MCC MEF2D DYRK1A
